Organism: Homo sapiens
Source: Harmonizome dataset GO Biological Process Annotations 2023
Set type: biological process
Association: gene-biological process associations from curated gene annotations
Measurement: association by literature curation

Genes (115):
AFAP1L2, AGER, AIF1, AKIRIN2, APP, ARHGEF2, ARRB1, BCL10, BPI, C1QTNF3, C1QTNF4, C5AR2, CARD9, CD200, CD200R1, CD47, CD74, CD84, CLEC7A, CX3CL1, CYBA, DHX9, EHHADH, ELF4, EOLA1,
EREG, F2R, F2RL1, FOXJ1, GAS6, GBA1, GHRL, GHSR, HLA-B, HMGB1, HSPD1, HYAL2, IFIH1, IFNG, IL10, IL16, IL17A, IL17D, IL17F, IL17RA, IL1A, IL1B, IL33, IL37, IL6,
IL6R, INAVA, IRAK3, ISL1, LCP1, LEP, LGALS9, LILRA2, LILRB2, LILRB4, LILRP2, MAPK13, MAPKAPK2, MAVS, MBL2, MMP8, MYD88, NCKAP1L, NLRC3, NLRP10, NLRP12, NMB, NMBR, NOD2, NOS2,
ORM1, PLCG2, POU2AF1, POU2F2, PTPN11, PTPN22, PTPN6, PYCARD, RAB7B, RIGI, SCIMP, SELENOS, SETD4, SIGLEC16, SIRPA, SLAMF1, SPHK2, STAT3, SYK, SYT11, TIRAP, TLR1, TLR2, TLR3, TLR4,
TLR6, TLR7, TLR8, TLR9, TMEM106A, TNF, TNFAIP3, TNFSF4, TREM2, TSLP, TWIST1, TYROBP, WNT5A, XBP1, ZC3H12A

Gene set: regulation of interleukin-6 production
Any process that modulates the frequency, rate, or extent of interleukin-6 production. (Gene Ontology, GO_0032675)
Link: http://amigo.geneontology.org/amigo/term/GO_0032675
